Relations of Homo sapiens NUDT5 in curated interaction databases, through Pathway Commons

NUDT5 interacts with AGBL2 (BioGRID) [PMID 33961781]; BAP1 (BioGRID) [PMID 35446349]; BICD2 (BioGRID) [PMID 28718761]; C3orf62 (IntAct) [PMID 35016035]; CCNF (BioGRID) [PMID 36114006]; CDC27 (BioGRID) [PMID 32152539]; CDH1 (BioGRID) [PMID 25468996, 35831314]; COX5B (IntAct/BioGRID) [PMID 32296183]; CTNNB1 (IntAct/BioGRID) [PMID 27173435]; CUL1 (BioGRID) [PMID 22863883]; DDX5 (BioGRID) [PMID 35831314]; DFFA (BioGRID) [PMID 35831314]; DIAPH1 (BioGRID) [PMID 35831314]; DNAJC3 (BioGRID) [PMID 35831314]; DUSP14 (IntAct/BioGRID) [PMID 27880917]; EFL1 (BioGRID) [PMID 35831314]; EIF6 (IntAct) [PMID 17353931]; EWSR1 (BioGRID) [PMID 24999758]; FLNA (BioGRID) [PMID 33961781]; FLNB (BioGRID) [PMID 33961781]; FLNC (BioGRID) [PMID 33961781]; FTSJ1 (IntAct) [PMID 17353931]; GH1 (IntAct) [PMID 17353931]; GORASP2 (IntAct/BioGRID) [PMID 32296183]; H2BC10 (IntAct/BioGRID) [PMID 25281560].
NUDT5 interacts with H2BC4 (IntAct/BioGRID) [PMID 25281560]; H2BC6 (IntAct/BioGRID) [PMID 25281560]; H2BC7 (IntAct/BioGRID) [PMID 25281560]; H2BC8 (IntAct/BioGRID) [PMID 25281560]; HEXA (BioGRID) [PMID 35831314]; HLA-A (IntAct) [PMID 34591642]; HLA-B (IntAct) [PMID 17353931]; HNF4A (BIND) [PMID 14988562]; HSPA1A (BioGRID) [PMID 32687490]; HSPA1B (BioGRID) [PMID 32687490]; HSPA7 (BioGRID) [PMID 32687490]; HSPB9 (IntAct) [PMID 15503857]; IFI16 (IntAct/BioGRID) [PMID 25665578]; IKBKE (IntAct) [PMID 17353931]; IRF3 (BioGRID) [PMID 35831314]; LAMTOR1 (BioGRID) [PMID 34079125]; LONP1 (BioGRID) [PMID 35831314]; MAD2L1 (IntAct/BioGRID) [PMID 26496610]; MAPK6 (IntAct/BioGRID) [PMID 21900206]; MCC (IntAct) [PMID 17353931]; MCM3AP (IntAct/BioGRID/HPRD) [PMID 16169070]; NAA40 (BioGRID) [PMID 33916271]; NHERF2 (IntAct/BioGRID) [PMID 27173435]; NSUN2 (BioGRID) [PMID 35831314]; NTRK1 (BioGRID) [PMID 25921289].
NUDT5 interacts with NUDT3 (IntAct/BioGRID) [PMID 21900206]; NUTM2F (IntAct) [PMID 35016035]; PLCB3 (BioGRID) [PMID 35831314]; PLCG1 (BioGRID) [PMID 35831314]; PPAT (IntAct/BioGRID) [PMID 28514442, 33961781]; PPP1R12A (BioGRID) [PMID 22863883]; PRKAB1 (IntAct) [PMID 17353931]; PRKDC (BioGRID) [PMID 35831314]; PRNP (IntAct/BioGRID) [PMID 29791485]; PYCR1 (IntAct/BioGRID) [PMID 26186194, 28514442, 33961781]; PYCR2 (IntAct/BioGRID) [PMID 26186194, 28514442, 33961781]; RFLNB (BioGRID) [PMID 33961781]; ROCK1 (BioGRID) [PMID 35831314]; RPA2 (BioGRID) [PMID 22939629]; SKA1 (IntAct/BioGRID) [PMID 26496610]; SKA3 (BioGRID) [PMID 22939629, 33106477]; SMURF1 (BioGRID) [PMID 23184937, 34662580]; STAU1 (BioGRID) [PMID 36232890]; SULT2B1 (BioGRID) [PMID 35831314]; SUZ12 (IntAct) [PMID 35016035]; TIPARP (BioGRID) [PMID 35439318]; TRAF6 (IntAct) [PMID 17353931]; TRIM47 (BioGRID) [PMID 22863883]; TRIM67 (BioGRID) [PMID 36215168]; UPF1 (BioGRID) [PMID 35831314].
NUDT5 interacts with XRCC6 (BioGRID) [PMID 30585729]; YAP1 (IntAct/BioGRID) [PMID 27173435]; ZDHHC5 (IntAct) [PMID 31402609]; ZFR (BioGRID) [PMID 35831314]; ZRANB1 (BioGRID) [PMID 35944360].